Gene list: MP_DECREASED_ACTIVATED_T_CELL_NUMBER
Species: Mus musculus
Database: MSigDB 2026.2.Mm, Mammalian Phenotype Ontology
Description: reduced numbers of effector T cells
Exact source: MP:0001830

Members (7):
- Atm (ataxia telangiectasia mutated)
- Bcl10 (B cell leukemia/lymphoma 10)
- Dock8 (dedicator of cytokinesis 8)
- Fas (Fas cell surface death receptor)
- H2-M3 (histocompatibility 2, M region locus 3)
- Il23a (interleukin 23, alpha subunit p19)
- Sell (selectin, lymphocyte)
